# GO0030853 negative regulation of granulocyte differentiation

Organism: Mus musculus
Source: miEAA, miRWalk GO mature

microRNAs (10):
mmu-miR-155-5p, mmu-miR-9-5p, mmu-miR-199a-3p, mmu-miR-18a-5p, mmu-miR-27a-3p, mmu-miR-27b-3p, mmu-miR-181a-5p, mmu-miR-30c-5p, mmu-miR-126a-5p, mmu-miR-126a-3p
